Gene set: Ocular Adnexal Lymphoma
Species: Homo sapiens
Database: Harmonizome dataset DisGeNET Gene-Disease Associations
Link: https://www.disgenet.org/browser/0/1/0/C2981712
Set type: disease
Association: gene-disease associations curated from genetic association studies
Measurement: genetic association by data aggregation from genome-wide association and other genetic association studies

Genes (9):
- BCL10 (BCL10 immune signaling adaptor)
- FOXP3 (forkhead box P3)
- LEF1 (lymphoid enhancer binding factor 1)
- MTDH (metadherin)
- MYC (MYC proto-oncogene, bHLH transcription factor)
- NFKB1 (nuclear factor kappa B subunit 1)
- RALA (RAS like proto-oncogene A)
- TNFAIP3 (TNF alpha induced protein 3)
- VEGFA (vascular endothelial growth factor A)
